glycolysis V (Pyrococcus)
Mus musculus, MouseCyc, ConsensusPathDB

Genes (17):
- Aldoart1 (aldolase 1 A, retrogene 1)
- Pgam1 (phosphoglycerate mutase 1)
- Pgam2 (phosphoglycerate mutase 2)
- Pklr (pyruvate kinase liver and red blood cell)
- Adpgk (ADP-dependent glucokinase)
- Aldob (aldolase B, fructose-bisphosphate)
- Eno2 (enolase 2, gamma neuronal)
- Aldoc (aldolase C, fructose-bisphosphate)
- Tpi1 (triosephosphate isomerase 1)
- Eno4 (enolase 4)
- Eno3 (enolase 3, beta muscle)
- Gpi1 (glucose-6-phosphate isomerase 1)
- Eno1 (enolase 1, alpha non-neuron)
- Aldoart2 (aldolase 1 A, retrogene 2)
- Pkm (pyruvate kinase, muscle)
- Aldoa (aldolase A, fructose-bisphosphate)
- Eno1b (enolase 1B, retrotransposed)
